Delayed Dark Adaptation MP:0003011
Mus musculus, Enrichr library MGI Mammalian Phenotype Level 4 2024

Set type: genes associated with a phenotype
Resource: http://www.informatics.jax.org/

Genes (10):
Abca4, Rho, Plin2, Rbp1, Rdh11, Rdh12, Rdh5, Rdh8, Rlbp1, Rpe65
